Fgf16
Mus musculus, miEAA, miRTarBase mature

microRNAs (5):
mmu-miR-203-3p, mmu-miR-344d-3p, mmu-miR-344e-3p, mmu-miR-410-3p, mmu-miR-466l-3p
